# protein-transporting ATPase activity

Organism: Drosophila melanogaster
Source: Gene Ontology annotations
Aspect: molecular function
Evidence codes: ISS sequence or structural similarity

Primary active carrier-mediated transport of a protein across a membrane, driven by the hydrolysis of the diphosphate bond of inorganic pyrophosphate, ATP, or another nucleoside triphosphate. The transport protein may or may not be transiently phosphorylated, but the substrate is not phosphorylated.

Genes annotated directly (1):
- Hsc70-3 (Heat shock protein 70 cognate 3): enables, ISS

Further genes annotated to more specific terms (1):
- Bcs1 (Bcs1 chaperone)

Identifier: GO:0015450
Synonyms: protein translocase activity
Parent terms: is a transmembrane protein transporter activity; is a ATPase-coupled transmembrane transporter activity
Child terms with annotated genes: mitochondrial protein-transporting ATPase activity (1)
